Set: parvocellular part of the r9LRt
Species: Mus musculus (genes given as human orthologs)
Database: Harmonizome dataset Allen Brain Atlas Adult Mouse Brain Tissue Gene Expression Profiles
Set type: tissue
Association: gene-tissue associations by differential expression of gene across tissues
Measurement: gene expression by in situ hybridization

High expression (1642):
SPRYD3, PSMD11, USP15, NIT1, CR1L, ADCY7, SLC38A12, CSPG4, XIAP, ATP6V0B, COPB2, GFI1, SH3BP5L, PPM1G, CLEC6A, RIC8A, AARS1, TBX15, ZNF839, LSP1, MS4A1, ITPR2, DNLZ, DNAAF5, HPS3,
TMUB2, USP14, AGAP1, NYAP1, KCNA7, ODF2L, PAK2, ARHGAP15, RPP14, VWF, KCNA10, SDR39U1, UTF1, ZFP30, EME1, MRPL47, DDX10, TMEM140, NFX1, TEK, TBC1D21, WWTR1, DNMT3A, PLA2G5, ZNF2,
VSNL1, UBE2Q2, TLR2, TREML1, DNAJC6, SULT4A1, CNTNAP4, GPAT4, MGST3, PSMD13, ENOX2, CPTP, TDP2, ZBP1, IFT140, MCM5, CCDC83, MIF, PPP2R3C, PIGX, CCNA1, MARCHF1, RNF34, SLC38A4, PYGO2,
SLC39A6, TBC1D23, PDRG1, FAM117B, GPN3, DKK4, TANGO6, RDH16, DHDDS, CPN1, MROH6, GALNS, VANGL2, AIRE, HERC6, TRIM68, ITGB1BP2, ELOF1, FAM162B, MIA2, RCC1L, PAPLN, PSMD4, XTBD1, REN,
BRCA2, LARP6, MEN1, PTPN22, DCST1, TRAF7, LAMA1, LIPT2, LSM6, STAB2, TXNRD3, SNAP91, DGUOK, SHQ1, CCR4, PALS1, BPIFA1, CD14, CIDEB, HECTD2, OR52L1, IL31RA, AKAP10, OXA1L, PFKM,
ZBTB21, WDR31, TIMM22, TIMP1, TGM5, JUP, SIGLEC10, SEC31A, GSN, MIS18BP1, PRSS42P, CDK12, EVA1A, RPS6KA6, C16orf86, SLC38A1, CAST, SEMA5B, RRM1, MRPS18A, NOL6, TEX46, FDXACB1, FASTKD1, ASPG,
GLT1D1, SLC25A22, CDC42BPB, PPP1R14B, GDAP2, PLAAT1, MMP19, CCDC43, MYLK4, ACAD9, SPACA4, MPP1, EPS8L3, KRT28, SCOC, LSM2, ZZZ3, CHMP2A, HOXC4, ERP44, NOD2, MYBPC2, MAPT, KCNA1, ANO9,
UPK2, C3orf62, MORN3, DNAI7, ASPDH, PRSS22, PLG, KIF11, CLN8, ATP5F1A, MORC1, TBXT, PKD1L3, ERI2, SCN11A, FANCA, BCL2L12, SGCG, IDS, ATP10A, TMCO5A, PCDHA12, PTPRS, RND1, THADA,
KDM5D, HDLBP, ANKRD46, STMN4, OR4M1, FDX1, GP9, ST8SIA4, TARS1, RBBP8, ZFP69, HOXC11, KANK1, ZNF275, NLRP5, CADPS, FSAF1, PLET1, KANSL2, GPR179, OAS3, FZD1, CXCL16, SAR1B, REEP6,
FSD1, FXYD3, DDX54, CDKL1, ATG14, FAM163A, PRLHR, UBR4, DTX3, DMXL1, GIN1, TSC22D1, PTPN18, C12orf43, TTC38, TTC1, NAIF1, HAX1, ZBTB18, MCPH1, TAS2R1, ARL4C, CAVIN2, GPR108, QRICH2,
CKLF, MTMR3, DTX3L, GDI2, HOXD13, SLC35D3, RPS6KL1, SASS6, GRAP2, KCNC3, DHX37, MS4A6A, CEACAM20, TBC1D31, SHH, WNT10B, LRRN4, TAP1, CATSPER3, CYP1B1, GTF3C2, GBA1, ZNF707, SYCN, PNRC2,
TSSK2, GRIPAP1, C2CD4A, CCNE2, SLC35F6, BCL2L11, DOCK8, RERE, PPP1CB, CDK5RAP1, PSKH1, ANGPT2, SEMA4A, ZDHHC4, ACBD3, MRE11, ARMCX2, ZFAND2A, PDK3, ETNK1, NDUFV1, CFAP70, KLF1, APBB1, NAE1,
RP1, ARF4, STAMBPL1, SHOC1, KLRG2, TRAPPC4, SPATA7, SRMS, CLCN3, ARHGEF37, RCAN1, C8orf74, LEFTY1, FES, GFI1B, RELB, AEN, PI15, DIPK1A, AK9, THAP1, HUS1, USP50, AP2S1, RAI1,
DDIT4, COL2A1, FAM178B, ZIK1, GAS1, LILRA5, DEPTOR, PSMC1, ODAD3, MAPK3, HORMAD1, SMYD4, STK11, HAT1, TLR8, BICDL1, TRIM35, SLC35B4, SPNS3, UNC119, PPP1R14D, PSPN, KCTD21, PSMA5, RBM11,
BMX, SCG3, KPNA2, HMGA1, ETHE1, DNAI2, HEMK2, CLU, GPX7, IQSEC1, PRNP, PEX11B, RNF121, CPA1, AZIN1, SLC22A8, ZPR1, MFAP5, TADA3, SNAPIN, FCAMR, LARP1, PEX7, PADI2, PARP10,
OR4D6, OR13G1, LRG1, ZMPSTE24, PHF21A, APOA5, MCC, SEPTIN14, FARSA, TRAP1, CCT3, ETV6, ZNF771, TOP2A, TMEM258, MMEL1, FCGR2A, U2SURP, ATF6, CPNE8, PGP, ALS2CL, LRRC42, TRIOBP, MOAP1,
TWF2, JAK3, DOK4, ANKRD33, CERS5, PPIA, GGT6, SUGP2, SURF1, LHFPL4, SIT1, NPVF, DPT, TMCC3, GPR84, SMIM12, MCU, SGF29, EPGN, PKP1, KCTD18, SAFB, ZFAND2B, RAB3IL1, POLD1,
PIGP, SLK, CFAP298, LY75, GALNT4, METTL14, ABCF2, ABCC6, CDC20, KCNJ8, C3, C16orf54, CCDC13, CDYL, WNT2B, YTHDF1, SLC6A14, THUMPD1, LMO2, ADGRG3, COQ5, LONP1, PHF7, ABCA7, NCAPD2,
RWDD2A, TRMT6, HMX3, SPCS2, ALG6, SHROOM1, SPDYA, RCBTB2, TNNI3, ADAM32, SEC61B, KCNA3, DHX9, HNF4G, CORO1A, FOXD4, BRS3, DCAF8, PHF12, COX10, CNTLN, ZNF24, S100A8, GPHA2, TTC39A,
ATP6AP2, F11, ATP5PF, ALKBH8, PYGL, ZNF770, ACRBP, UNC45B, FSHB, PEBP4, DNAAF9, PAQR4, GGT1, DLX5, PRKCZ, YRDC, DBT, PRPS1L1, PHKG1, PARP16, ABCB4, NUP98, MOB3C, SNX11, FOXS1,
TLK2, PIK3R3, ERMARD, STRC, G0S2, KRT73, VEPH1, MLXIPL, KATNIP, CAPN3, APAF1, LYPLA2, GLOD4, MYO1F, PPP2CB, DHRS7, MAGEB16, PIGK, URB2, COIL, CRAMP1, EFCAB7, DRAXIN, CREB3L3, SLC25A12,
PNPT1, RND2, CSK, TCF20, LIPE, ZNF169, DDR1, CBX2, GPR18, RB1CC1, TNFRSF21, ETF1, EPB41L1, TAPBP, NRG4, RPS24, RER1, PIRT, SMCR8, GXYLT2, DSCAM, KLK6, NRF1, TULP4, RUBCNL,
SLC5A6, SCAMP3, METTL18, PCNA, MRPL11, KPNA4, IDNK, CEP250, DDI2, EDF1, NPLOC4, BRAF, TCIM, JAML, CAND2, VARS1, VNN1, CAPS2, WDR70, CTR9, AXIN1, AHSG, GPR157, EIF2S1, PHKG2,
STAP1, BRF2, CD300LB, OAZ1, RPAP1, P2RY14, GPCPD1, CPEB3, XXYLT1, BTG4, NOP9, CLDN22, SART3, LOC101928220, HAO1, SCFD1, TBPL2, LOC100505478, CDS2, HGSNAT, NDUFV3, GFAP, MIP, PMS1, ADRM1,
SLC25A24, TAS2R7, FNBP1, FAM120B, RAB26, TMEM252, PTS, EPCIP, ZC3H12C, TMTC2, DTNBP1, PAPOLA, MSL3, PCSK4, STK31, CCSER2, MTPAP, DHRS1, RASGEF1B, C21orf91, SLC9A8, DPYS, LRRC66, RHOJ, PPARG,
SNX8, TBC1D5, FASN, TRMT11, NLRC3, SIAH3, EPHX3, TIGD4, ZW10, FIBP, MAN2A1, ALG9, UBE3D, LSM10, COPS6, CPVL, FARS2, SLC20A1, MRPL10, CDCP2, ITPKC, MEAF6, TKFC, BORCS8, CENPI,
PIGA, RAB11FIP4, GLYR1, SLC10A5, KGD4, RBMX2, RGL2, ESPL1, AMFR, RBM38, GPR180, SETBP1, MRPL17, RNF146, TLCD4, PRSS45P, CFAP221, COXFA4, CCDC127, HNF4A, TTC29, AGPS, CRX, HEPACAM2, CAV1,
LRRIQ3, IMMP2L, OR11H6, RPL13A, SOX6, PCDHGA6, ATP4A, CDYL2, ISLR, PGD, MYORG, AKR1C3, CHPT1, PTRH2, HGH1, PDE6C, ANKAR, PLEKHO1, MTFR1L, MRPS18B, CENPK, SLC25A35, SCN4A, OLFM4, VPS35L,
VEGFB, MBD3, SLC1A2, MYBBP1A, TTBK1, ZNF362, NUB1, TRAM2, TBC1D9B, TEAD1, SYT4, CDHR5, HDAC3, RNPS1, TKTL1, DUSP9, ZNF329, BCL6B, TLR7, COL5A2, TMC3, ZSWIM9, CCDC154, APLNR, RACK1,
MYPN, NUFIP1, CDK5R1, FAM90A1, GARIN5B, NIPSNAP2, WEE1, RASSF5, VDR, TIMM44, WDPCP, PTBP3, PPP2R1A, NFKBIE, CARHSP1, HYCC2, GATA6, FLYWCH2, CER1, POLR2F, SLC4A1, INTS9, OSBPL5, TRMU, CIMIP2B,
PINX1, TLR5, PFDN2, FBXO46, HES7, PYROXD1, RBKS, FOXL1, PRP4K, TUBB4A, RAB3IP, AANAT, SCNM1, ABTB2, GTF2H1, JUND, PNISR, RAB39A, CCDC28B, TRIM24, ETNK2, UNC5B, UBN2, HOXB2, ARHGEF10L,
PSME4, SSH1, SHC3, NMUR1, SIGLEC9, SNUPN, CENPN, E2F7, PKIG, TEX12, DDX60, MTM1, RBPJ, SNX17, UGT2B28, PTK7, HADHA, CCDC22, CLDN4, NTF4, FREM2, TMEM52B, CBX8, TMEM160, VSIG8,
MTDH, FSIP2, ASIC5, JUNB, MPZL3, XPR1, LGALS9B, ZNF446, DLC1, TAF1D, EDN3, MARCHF4, SPAST, SIN3A, LMNB1, SLC9A6, ABHD15, RAB11FIP5, FRMD4B, TFE3, TGIF2LX, BTC, GPR174, PCDHGA12, MMD2,
FCHO2, CYP2E1, ATP6V1C1, CREG2, MRPL44, SLC16A14, DPYSL5, TSC22D4, GRIN3B, BIRC6, SUSD5, GABBR1, DHRS9, CBX3, NUPR2, GALNT11, ADCK5, DEGS2, MAPRE3, H3C8, KEL, MARCKSL1, RPS13, SI, LIN52,
GRAMD2A, HDDC3, MBD2, SPOUT1, TYMS, ALLC, PRKAB1, TRMO, FAM168B, CLEC1A, ATP5MC1, TMEM171, MMP3, STAC2, EEF1E1, KNSTRN, PRG3, PLEKHS1, MYOT, MMP23B, CEP170B, PUM3, MEFV, PLEKHG2, ARHGAP22,
ZBTB7A, SNAI3, MBD4, PTCD3, FABP6, TEX55, COPG2, AQR, GJD2, KHK, PPIH, SLC16A6, AGO2, THEM5, SNF8, MYC, RSPO2, C1QL4, KCNA6, PCM1, SPDL1, DND1, AIFM3, SLC12A3, NOX3,
MAP1A, AJAP1, NCOA2, UTRN, MLLT11, SECISBP2, SCYL3, RWDD4, FKTN, NMRK1, CNTN2, POU4F3, ALDH5A1, TSTD2, RSRC1, EML3, NRIP3, TRIM21, ATR, SEMA3D, GSDMD, DPYSL4, GIT1, MOB1A, PNMA5,
SLC35F1, TINAG, MRPS2, IRF9, CRH, VEGFD, CD96, MPZ, SHLD1, MSX2, ERBB2, GATA4, JAG2, OSTF1, POU2AF1, UBE2V2, RHOBTB1, ZBTB40, C10orf71, PANK4, SEPTIN6, PBRM1, FASTKD5, OR4C3, RPL15,
MAPK9, CRYGS, NSL1, ARRDC1, SLA, MYDGF, ZKSCAN1, SAXO1, CCS, ALKBH3, ABCB9, RNF213, LHFPL3, BCL9L, ULK1, GBE1, LRTM1, MSN, ZNF48, MARF1, GDF9, ARSK, TTC36, RAPGEF1, KCTD19,
TYR, P4HA2, OR5I1, PAX9, TJP3, RGS19, SERPINA12, GP6, STXBP2, SYT15, SV2B, MOG, CDH23, ACTG2, DCAF11, MGAT5, ATP5PB, PDE4B, RBPMS2, FHIP2A, ELOC, SZT2, IL5RA, ZNF688, VARS2,
ASAP2, B4GALNT2, B4GALT6, KCNG1, CENPC, UPK3BL1, RAPGEF6, RALGPS1, ATP1B3, WDR27, MYL6, RNASEH2C, EIF4B, MEDAG, CFTR, AP3B1, TRIM16, SUMO1, TRIM23, GREB1, DCUN1D3, OR3A3, PRKAR1A, CRYGB, TRAPPC11,
ALOXE3, STX8, FCER2, ZNF618, RPS8, AMDHD2, MYBL2, TFDP2, TCEA2, SEZ6L, GRIN1, POPDC2, EXO5, COASY, OR56A4, ADRA2C, TNKS2, SDCBP2, ABCC1, SLC7A6, EFHD1, SLFN5, CCDC70, SUCLA2, RAD51D,
FRMD6, KRT31, IL36R, NUF2, PHLDA1, MDK, TRMT10A, AKR1D1, SNAP29, RAD1, MRPL4, KRT27, MC3R, IKZF1, TMEM101, TMEM121, PDGFRB, SLCO3A1, SGO2, YIPF6, RNF20, SPP2, TNFRSF11B, KRT84, BECN1,
ELK1, ZBTB4, NAA15, OR52J3, MICAL3, ANXA4, CERS4, NACA, PITHD1, ZSCAN12, OR2T8, CMTM3, PURG, ZNF286A, TRNAU1AP, CLTB, STXBP1, OVOS2P, HYPK, ZNF260, RYK, POLR3E, TMCC2, RXFP4, SPMIP8,
AHNAK2, SNURF, HK3, YAE1, MMP15, ZBTB6, C16orf95, TSLP, SIRT4, C1orf74, TSSK1B, APP, GRM8, RALGPS2, CCT5, BIRC2, TCTA, LAMP1, PILRA, HAS1, NUDCD2, FGFR4, ZNF559-ZNF177, TNFRSF14, HS6ST1,
G6PC1, MCM6, TWIST2, VCP, DUS1L, AWAT1, SLC6A19, SGSM2, TSC22D2, P2RY13, PHYH, FNDC11, SPATA16, ETAA1, SCGB1A1, SAMHD1, CDKN1A, IL17RB, HARS1, HTR5A, IMPA2, GOLIM4, ASF1B, METTL24, HK1,
METTL21A, MED18, MFSD1, C1GALT1, NAT8, FEZ2, SLC7A6OS, G2E3, NIT2, REG3G, CNIH3, SNRPB2, CYP2R1, RGS14, SCAND1, BFSP2, MTRR, CCDC9B, NAALAD2, ACVR1, ZMIZ1, ITPKB, COL14A1, NHP2, SPG11,
SLC39A8, GEMIN6, BRAT1, LRRC41, APEX2, BOLA3, R3HDML, PCBD2, NANOG, RPF1, SERPINA11, STX7, KCNJ12, TPST2, BNIPL, ITLN1, ATOH1, SLC15A5, TMEM117, SLC11A2, LATS1, DMRT1, PHOSPHO1, PNLIP, IKBKB,
RWDD2B, TSPAN6, THOP1, PDGFD, RAD54B, ACCS, ACTR2, SUSD3, PAQR7, MIEF1, AASS, TMED6, CRP, METTL1, NFIL3, RINL, WFDC2, LY86, COX16, BLZF1, LMNA, FAM216B, PSMC6, MOGAT1, INSL6,
DESI1, E2F4, ZMYM2, STOX1, NFXL1, PRSS16, ZNF208, SRSF3, RAB32, TIGAR, ZNF341, GPBAR1, KHSRP, STN1, PID1, RAD54L2, PJA1, LMTK3, SLC6A15, RPS11, TRDN, EIF2S2, RAB33B, DPH6, TMEM267,
RIMS4, LIN54, TFAM, ADGRE1, NEUROG1, COX7A2L, RALGAPB, BORCS7, IMPG1, TPPP2, CLDN7, MRAP2, PFKFB1, TESK1, ASB11, EDDM3B, CTDSPL2, MSGN1, TPP1, VPS13C, HMGXB3, DES, PSEN2, LRRC26, SLAMF7,
CSTB, ROBO4, NUAK2, SOST, PDZK1IP1, CCDC33, PRICKLE3, SDHD, MAG, MAPKAPK3, WDR72, PMP22, YARS2, GATB, TNIP3, GJA3, TBP, KANK2, RDX, FFAR3, TTLL4, PIWIL4, ZBTB37, PWP1, NRG3,
HOXD8, LRIG3, IGHMBP2, TMEM43, SLC22A15, VAMP5, SEC16B, PSMC2, GK2, GALC, ADAMTS17, ABT1, LMX1B, IFIT1, NTRK1, RGS17, TUT1, MKRN1, ENSA, INSIG1, CABP4, METTL4, CCNDBP1, DEXI, SMURF1,
HSCB, L2HGDH, SYNGR1, NRCAM, NOC2L, POLE3, XRN1, PSMB5, EARS2, CTNNA3, SENP1, USP5, TRAPPC6B, TFB1M, KYAT1, TMEM125, GNGT1, SMPD1, COTL1, FAM120A, CEP295, RASL12, ZBTB24, USB1, SLC9A1,
SNX20, CELA2A, FAM171A2, GINS4, CREB3L1, ATF3, WDR7, TBC1D4, G6PD, CCDC92, PAPPA, CCDC81, TMEM204, ARID1A, CTBS, PIK3C3, ATF7IP2, EPB41L5, KLC1, AKAP3, DDX39A, TRIM28, KRT7, PSMB6, MKNK2,
CFP, ANKIB1, TAL2, KXD1, S100B, TMEM50A, SFN, NR1D1, EEA1, NOTCH3, LRRC71, KLHDC2, FAIM, SF3B4, TADA2A, HAPLN1, TMEM14C, ZDHHC12, OCIAD1, BMP5, TAS2R40, SMURF2, SSTR5, LOC728763, CHP1,
PPIL1, HGS, POP4, INSL5, ATG12, EHMT1, BAG2, PTGER3, OR1D2, DNAJC27, CIC, ZBTB41, CENPQ, UFSP2, KREMEN2, KLHDC10, PRKX, S1PR4, PIGB, PKD1L1, ZDHHC18, RFX3, BSX, KAT5, MAP7D1,
OCM, TRAK1, MYB, SLC22A23, PELO, NR2E3, RPA3, PCYT1B, ZCWPW2, SLAMF9, MRPS31, EMILIN2, HEATR6, CPA3, ANKRD44, SLC4A9, TIRAP, PARP9, CCDC159, TMOD3, TSSK3, CCN2, SP7, ITGB3BP, SLC28A1,
SMC5, SLC5A8, AKAP6, MAP4K4, SOX10, SLC14A2, SHISAL1, CAMK1D, CNGB3, ZNF518A, CFB, SBNO1, GNL3L, RANBP6, CCNC, THBD, TMEM88, PHLDB2, RHBG, EXOSC1, ZBTB7B, C1QTNF9B, PLCXD2, AGPAT2, HOOK3,
ACER1, EFTUD2, PRR5, PRMT2IP, NRIP2, KCNH6, TMEM65, ABCD3, S100A5, USP21, ADAMTS14, E4F1, ZNF358, ACKR2, LRRC52, LOC100132146, DAZAP2, DCP1B, ASPNAT, WDR74, ARHGEF2, ACSF3, OTULINL, ERICH3, CPLX4,
MGARP, FAM131B, TMPRSS11A, CCDC34, FANCD2OS, SOCS5, ACVR2B, C3orf52, COL19A1, PCDH10, CLEC4M, TCP11L1, NANP, MOSPD3, FAM199X, LILRB3, EIF3K, MMRN2, TCF25, TRIM72, PIBF1, BBS7, S100A4, TNS4, MORF4L2,
OR52B2, PDPN, TLN1, NPM3, UNC119B, KDM4B, CCDC117, IL7, FJX1, WSCD1, MBNL3, PTGIR, CRAT, CCL13, TPCN2, TP53INP1, C12orf60, MBOAT1, HPS6, SYCP2, LEO1, GLIS1, PFN1, TROAP, LETM1,
RNF144B, ALOX12B, UCK1, BPIFB1, KASH5, ACR, HOXD4, ATXN1, KLHL5, HMGCS2, DACT2, CDC50A, ZMAT1, CD93, TIGD5, MAFK, RTN4RL1, EDEM1, CPB1, ARL14, FBXO43, ESCO2, PLEKHB2, NXPH1, UBFD1,
KDM2B, SLC3A2, LYRM4, TPH1, H1-2, TNN, MEIOB, RETSAT, TRIM37, ZC2HC1B, MKI67, NFAM1, STX6, TMEM11, OR2V2, FST, ZC3H11D, RPL7A, LY9, MMRN1, ATG7, RCL1, MAP7D3, TOMM40L, NALCN,
NEMP1, GGN, ADAMTS3, SYT13, ARL5B, FBXO44, ABO, HELB, ADCYAP1R1, IDE, LIMS1, USH1C, REC8, VMP1, RHOV, MROH1, PLA2G10, FILIP1L, IGF2BP1, APOLD1, ENO1, OTOA, SLC9B1, GALK1, FASLG,
RIPK2, MEP1B, SUN5, RRP1B, RPGRIP1, RP9, SMO, C8orf33, OR4B1, HDC, ACER3, VTA1, ZSCAN29, ARID3A, JAG1, GNPNAT1, EPX
